# axon terminus

Organism: Bos taurus
Source: Gene Ontology annotations
Aspect: cellular component
Evidence codes: IBA biological aspect of ancestor; IEA electronic annotation; ISS sequence or structural similarity

Terminal inflated portion of the axon, containing the specialized apparatus necessary to release neurotransmitters. The axon terminus is considered to be the whole region of thickening and the terminal button is a specialized region of it.

Genes annotated directly (1):
- BLOC1S6 (biogenesis of lysosomal organelles complex 1 subunit 6): is active in, IEA

Genes annotated directly: is active in, IBA (9):
- KCNA2 (potassium voltage-gated channel subfamily A member 2)
- KCNC1 (potassium voltage-gated channel subfamily C member 1)
- KCNC3 (potassium voltage-gated channel subfamily C member 3)
- NPFF (neuropeptide FF-amide peptide precursor)
- NTRK2 (neurotrophic receptor tyrosine kinase 2)
- NTS (neurotensin)
- SNCA (synuclein alpha)
- SNCB (synuclein beta)
- SNCG (synuclein gamma)

Genes annotated directly: located in, ISS (4):
CASR, PACSIN1, PTPRN, SLC4A10

Genes annotated directly: located in, IEA (7):
- KCNA6 (potassium voltage-gated channel subfamily A member 6)
- SLC1A1 (solute carrier family 1 member 1)
- SLC6A3 (solute carrier family 6 member 3)
- SLC8A2 (solute carrier family 8 member A2)
- SLC8A3 (solute carrier family 8 member A3)
- TANC1 (tetratricopeptide repeat, ankyrin repeat and coiled-coil containing 1)
- TPBG (trophoblast glycoprotein)

Further genes annotated to more specific terms (30):
- PRKCB (protein kinase C beta)
- SYP (synaptophysin)
- GHRH (growth hormone releasing hormone)
- ITSN1 (intersectin 1)
- SLC32A1 (solute carrier family 32 member 1)
- PRSS12 (serine protease 12)
- CPLX3 (complexin 3)
- CALM2 (calmodulin 2)
- NOS1 (nitric oxide synthase 1)
- NAPA (NSF attachment protein alpha)
- ACTG1 (actin gamma 1)
- TSPOAP1 (TSPO associated protein 1)
- AAK1 (AP2 associated kinase 1)
- ACTB (actin beta)
- CPLX4 (complexin 4)
- LRRK2 (leucine rich repeat kinase 2)
- CPLX2 (complexin 2)
- NAPB (NSF attachment protein beta)
- SLC18A3 (solute carrier family 18 member A3)
- CALB2 (calbindin 2)
- UNC13C (unc-13 homolog C)
- TPRG1L (tumor protein p63 regulated 1 like)
- KCNMA1 (potassium calcium-activated channel subfamily M alpha 1)
- AP3D1 (adaptor related protein complex 3 subunit delta 1)
- SCGN (secretagogin, EF-hand calcium binding protein)
- OPHN1 (oligophrenin 1)
- CPLX1 (complexin 1)
- MPP4 (MAGUK p55 scaffold protein 4)
- CALB1 (calbindin 1)
- SLC18A2 (solute carrier family 18 member A2)

Identifier: GO:0043679
Synonyms: axon terminal; nerve ending
Parent terms: is a neuron projection terminus; is a presynapse; part of distal axon
Child terms with annotated genes: terminal bouton (20); calyx of Held (10); cone cell pedicle (2)
